Organism: Homo sapiens
Source: Harmonizome dataset GeneRIF Biological Term Annotations
Set type: biological term
Association: gene-biological term associations from literature-supported statements describing functions of genes
Measurement: association by literature curation

Genes (17):
AGT, COMT, CYP2E1, DMD, HAND1, HSPD1, KCND3, KCNE2, KCNH2, KCNN2, KCNQ1, NPPB, NPR2, NRG1, PDHA1, SCN5A, STARD10

Set: ventricles
